Transcription factor: E2F6 (E2F transcription factor 6)
Organism: Homo sapiens
Source: TFLink, small- and large-scale evidence (part 5 of 5)

Targets, continued:
DOK7, P4HA3, RPP40, ZNF395, ASPG, C15orf40, ACTR8, ATRN, NUBP2, HNRNPA2B1, FIRRM, LDHB, LGALSL, KCMF1, AP5B1, FOXRED2, GFI1B, CCDC12, HBD, HIP1, MRPS30, GMFG, CDC26, RYK, CBLN3,
PRKCB, ACSF2, IRGQ, SQLE, PIGU, PLEKHF1, SGPP1, PGM1, FANCD2, SNX25, NCBP2, SREK1, LRRIQ1, RNF103, DYDC2, CRACR2A, SLC25A31, ADGRB3, SET, ARPC4, MTREX, ATRAID, THAP9, ITGA7, OR2V1,
SPSB1, TAB1, TAF1C, IL23A, ZBTB40, FOXD2, CFB, HNMT, DYNC2I1, RELCH, ZNF133, SOX8, ARHGAP30, SLC35F1, RNF185, ANPEP, QRFP, NTAN1, CLEC14A, PIPOX, ADAM15, UBE2C, NEDD9, RHOBTB2, TTC17,
BICD1, LIG1, RMP64, H1-10, C15orf61, RECQL4, CLCN7, NKX2-1, MRE11, ZFC3H1, GXYLT2, LRRC75B, ZCCHC17, ARHGAP11A, GPR39, PDAP1, CD209, RIN1, SLBP, CDKN2B, PAIP2B, C4orf54, CCDC63, LONRF1, CEP290,
EGFL7, MCHR2, GPT2, TEKTIP1, FAM237B, COL23A1, ZNF620, PSMA4, TMED10, ZMYM1, DTD1, FIGNL1, COX6C, PCDHB2, CPLANE2, FOXG1, CCL2, MYO18B, SIGLEC6, CASP10, GAB3, STYK1, GP6, ZNF426, FGFR1OP2,
BARHL1, MARCHF3, TAPBP, MT1A, TRGV1, TOPBP1, SIPA1L1, TCTN3, PDZD11, KLLN, ZNF19, ATP11B, VAX1, GNAL, ZFR2, NRN1, COL2A1, YME1L1, SLC25A37, GGT7, TMEM161B, CDK5RAP1, LTBP2, SPR, FAM9B,
THAP1, ZMYND11, NRCAM, ZNF808, TSPAN11, KCTD20, ABCA3, CIAO1, ADGRG3, CLIP1, SC5D, RINL, NHLRC2, NCOR1, MYO1B, UPF3B, MUL1, GPR37, RUBCNL, SNX19, DBP, TAF4, DDX31, SLC71A2, RAB31,
SLC16A3, PCDH8, ATP8A2, ZNF860, RMDN2, PAIP1, SAMD8, SMARCD1, EEF1AKMT3, PLPP4, REEP3, ATRIP, FGF22, ZBED6, MYO9B, TRAPPC9, GPX8, NSUN5, ADGRE2, EPB41L3, CNNM1, MEGF8, ASPSCR1, FIMP1, UCP3,
PPIC, FNDC8, PPP1R3E, SMARCE1, PXN, AGPAT1, ZBTB38, SNAPIN, SNRNP70, ZNF614, PCDH10, PRDM2, BNIP1, NUDT9, PBK, PLEC, TMEM240, FOXO1, RNF220, DHX34, ARGLU1, KL, SMYD4, HECW2, R3HDM4,
STK24, TSLIG3B, CERS2, HSD17B10, AP4M1, CCDC8, F13A1, DENND2B, IDI1, ODF2, TMEM106A, CSF1, PHF3, PEMT, SWI5, PFN3, PIGO, LYSMD1, POMZP3, WNT7B, TMEM254, TRIB2, NEIL1, FOXP1, GYPA,
HNRNPLL, SPESP1, DGKQ, IP6K1, KCNA3, TGFBR3L, CAMKK2, PPP1R7, RNF20, PRSS22, ZIC2, TRABD2B, CHI3L1, FAM221B, DYNC2H1, PPP2R2C, ALPK3, MIOX, EXTL2, RAET1E, NCAPG2, MAK, EPHA7, ASAP3, C1RL,
SIRT5, SHE, SPSB4, ITPR2, H2BC17, CXorf58, SLC25A5, TBL2, NMNAT1, SLC4A2, BCL2L12, SNW1, PSKH1, SPMAP2L, ATP5F1B, BLVRA, RGS9BP, CCDC121, PTPMT1, NGFR, KLHL28, ANAPC5, ZNF236, GLI2, MTHFD2L,
SERTM1, ACTR2, TMEM272, GATB, EPHA10, RABEP1, C10orf120, CELF4, NR0B2, SEC23IP, RAB17, KANK1, TWNK, FPGS, WDR13, PRPF19, TYSND1, SEMA3B, MED18, SUMO2, CFAP96, ADAT3, COPS4, PGRMC1, NAALADL2,
TRMT44, NPL, OPRK1, FAM135A, GPATCH2, RNF126, NFU1, LTN1, TENT5D, PNPLA5, ELF4, FAM222B, COX8A, UNG, SLK, DCAF17, MROH5, SLC35G1, PKMYT1, GMPPB, APP, GSDMB, SCLT1, SUN3, ZMAT3,
NPTXR, ZFP42, MBOAT2, TNKS2, RFESD, ATP5MK, MFSD12, NAE1, PEX39, ZC3H13, UNC93A, UNC13C, DOCK4, TTC28, XRCC1, COG6, ISCA1, UBC, PRRX2, YIPF1, MED22, ANKRD50, HAMP, IER3IP1, PDCD6,
TRIM16, POLD1, DPH6, ULBP3, OARD1, ATF7IP2, ITGB8, UACA, NACA2, NAP1L2, VDAC2, DRAXIN, UBE2N, DCBLD2, SNRPA, RNF19B, ATP5MF-PTCD1, CHDH, IGLV3-25, ZNF609, BHLHA9, PHB1, LMBR1, VTA1, RHOT2,
SLC25A17, KRT3, NAA50, ZNF770, EIF4H, SOCS3, TP53, ABI2, AHNAK2, GTSE1, GRAMD1C, PTPN12, TMEM171, CYP39A1, SLFN11, ELOVL1, ATE1, ALG14, ASAH1, ZNF544, CBX2, FBXL12, SLC8A1, HES2, ID2,
WDR24, RYR3, FLOT1, MED11, PACS1, MEX3D, SORBS2, PPP6R1, IARS2, RCC1L, PITPNC1, ERLEC1, RRM2, IQGAP3, PSME4, EHMT2, ARHGDIA, LMX1B, TTC6, ZNF417, CENPU, WDR47, LAP3, ATP6V1A, HOXD8,
DDX17, BRAF, SGSM3, MYOM3, SCN9A, CIMAP3, UGT8, MAD2L2, PDZD7, CDPF1, ETFRF1, ALDH9A1, EHMT1, SLC10A2, C1orf216, MPG, CMTM4, ZNF318, EIF4A2, NKX6-3, TNFSF12, XYLT2, RNF10, H2AC7, ALCAM,
GLTP, ZNHIT6, ZSWIM7, UPRT, FAM229B, CD34, STAP2, DOK5, DRD2, UBASH3A, TUBA8, DUOXA2, CHURC1, KLHDC7A, SRRM3, TMEM170A, CTSC, GGH, TM9SF3, H2BC21, ZNF514, MRPL13, LZTS1, ANKEF1, RDH11,
CASP7, EXOC3L1, DPP7, TOM1, WARS1, S100A3, QKI, TMEM39A, RTKN, STARD10, H2AX, RTKN2, PPM1L, GTF3C2, STARD3NL, ZNF704, GPRC5C, MRPL53, PGGHG, MIMS1, TEX19, ELP5, ME3, BNC1, RASA3,
SEC14L4, TMSB4X, SLC6A4, ERBB2, CENPI, CHKB, MAP1A, CACNA1G, TIAM1, SPOPL, NOL9, HOXB4, TBCC, ZBTB8A, ABCC9, RBBP5, CYP2E1, ITIH5, ARF5, NCSTN, CPEB4, PPM1H, PCNP, DYNLT2B, HOXA6,
LAMB3, IFT25, POGLUT3, HBP1, TXNDC2, PIK3R1, TIMM10, TTLL9, FGD2, CCT4, BRCA1, TFEB, LRRC23, FAM89A, PHF1, NELFCD, EXT2, SETD3, MAD1L1, POLR2J2, PCDHAC1, C18orf21, PRTG, PPP1R2, C1QL4,
MEIS1, BHMT, ENC1, ST3GAL1, TMOD3, COMMD2, MINK1, MFAP1, ATXN7L2, JPT1, ZNF670-ZNF695, CNIH4, ACRBP, LRRC37B, DNAJC1, MRPS22, HS6ST3, ZNF404, INTS15, GGT1, TNFSF9, ZNF852, RPS25, URB1, NABP1,
TTLL8, H2BC12, NCBP2AS2, INO80B, PARP9, NT5C, GPHN, CFAP161, SYP, SETDB1, NFKBID, PSTPIP2, HIPK1, ARV1, RPSA, PRKCG, FUBP3, SOX30, STEAP1, MCPH1, KCNC1, MYT1, IKZF2, CRLF3, CEP68,
CTSO, CITED4, RANBP2, PMEL, VRK3, CCDC28A, TRAPPC5, DHPS, FN3KRP, FAM89B, POMK, SKOR2, C12orf43, EID2B, CRISP2, H2AJ, EIF4EBP2, FASN, TM2D1, SELENON, CRIPT, LARP4B, EFHD1, PSG9, CRMP1,
COXFA4L2, SCP2, SLC5A3, DLAT, FBXO43, EBF1, ZNF2, SOX6, ERI2, SNRPB, JMY, CCDC86, IGSF9B, UBAC1, TM7SF2, ZZZ3, PTGER3, SLC25A1, ASB13, TMEM92, FMR1NB, MBTD1, SH2D3C, SS18L2, CHCHD3,
NFKBIA, MIB1, DBR1, APOBEC3A, PGM2, TBC1D22A, C8orf74, TTC39A, STK38L, HACD1, KMT2D, PEX1, ZNF266, HDAC10, CCDC169, PPWD1, ADAMTSL1, THPO, TULP2, CATSPERQ, NAB2, TUSC3, PELO, DHRS7, AQP10,
TRIP13, PARVA, SLC25A32, LIMD2, TMEM266, FAM216A, GFAP, SLC1A4, SPINDOC, GDI2, WDR90, SLC25A33, NFYA, SLC25A29, ZNF213, GAD2, CAPN7, ANKRD33B, SCARA3, DPP3, PYROXD1, TSSK3, KIAA1210, TIMM8B, KRT7,
AGPAT3, CENPV, TRIM24, ZNF789, MKNK2, VPS13C, STX8, MSANTD4, CPNE8, ITGB3BP, CLMB, MORN1, CYP4V2, POU5F1, BCL7C, HID1, ZNF699, CCDC122, IRAK3, MAPKAP1, MEN1, XK, TBC1D13, GDPGP1, DRC1,
B4GALT1, PTPN23, MRPS27, SPTSSA, ITK, SEMA3E, CAMLG, ARMH4, FARSA, COMMD3, TMEM41B, SNTB2, FKBP10, HAUS5, WDR73, ZNF14, STYXL1, ARHGAP1, NADSYN1, ANXA2R, MAT2A, DMBT1, PTGES3L, CHD1L, LRRC49,
SHD, EIF5B, ZYG11B, ZMYM6, TMEM192, TMEM168, RUMY1, MRPL39, FKBP7, LZTS2, CCDC34, ELOVL4, CCZ1, ADHFE1, TMEM151A, ATP5F1E, ST3GAL4, NAA40, ITGB1, MAPRE2, CCDC144NL, FBXO6, TECPR1, CETN3, RARRES1,
BCL11B, DENND2D, PTGS2, PIK3IP1, SSB, ZSCAN31, GRB2, ZNF229, DNAAF1, ZNF449, TM2D2, MXD3, SAE1, AAAS, PCIF1, IRF2, LUZP4, DDB2, PHETA2, RHBDF1, ZNF792, PRRT1B, TRIM66, MYOD1, TTC7B,
ULK2, KLHL13, TRIB1, MAU2, IGLJ1, CPT1B, SH3BGR, KASH5, DOCK2, NLRP7, CCK, FMC1, HMGXB4, GALNT14, DNAJB5, PDPR, PDCD2L, HEXB, CCDC142, C10orf143, HEATR3, AHSA1, TOP3A, CTSD, TTC3,
PIAS1, RTN3, POU4F3, DHRS3, BBLN, HCN3, TMEM273, ZSWIM2, ERLIN1, SPAG1, CCNF, BBS7, OXT, TPRA1, PRMT3, PRR13, PWWP3A, CYC1, JDP2, DGUOK, CCDC30, DCUN1D4, PCNX3, CEPT1, ESCO1,
FBXO46, ABL1, KLHL12, COL16A1, SLC24A4, LRRC45, EBF2, RAB28, ZNF880, ADPRS, ERVK3-1, ZNF93, CUL1, PDGFRA, ZNF124, TMED1, HMBOX1, BCAT2, DBNL, SCIN, ZNF200, XPNPEP1, DROSHA, METTL21A, DENND4B,
TEX11, CSRNP3, KIFAP3, FRRS1L, MAPK12, TTYH3, LRRN2, CATSPERT, LACTB, LRRN1, THRAP3, TAC1, ABCC11, MIOS, PANK1, TUSC1, NMNAT3, TMEM200B, C22orf39, FTCDNL1, NUFIP1, SYBU, ESRP1, HIGD2A, SPIC,
CAPN1, MMP28, CREG2, DEGS1, LRP5, TIAM2, RASGRP2, MCU, NUDCD3, KIF7, POLR1C, KITLG, ADAM22, SLCO4C1, TMPO, MAF, MYL9, ZC3H7A, RWDD1, TMEM97, YWHAB, SIMC1, LRRC56, RAPGEF3, SDHC,
FCRL6, PGPEP1, CAD, CHD3, IL1R2, PIH1D1, ACTL6B, ELOF1, MUTYH, TMEM125, SNTA1, PAFAH1B3, PGK1, SLC46A3, SMG1, PANK4, LYSET, TUBB, POGK, COQ9, ZNF175, AP1G2, MRFAP1L1, GRM1, GRIN3B,
BTAF1, CCNL2, ELMOD1, AGPAT5, CEP95, ST3GAL5, TLCD1, DPY19L3, PYCR2, AKIRIN1, STK35, CUZD1, DSC3, GPR85, IMMP2L, SERPINA3, ADD1, GDF6, IRAK4, HECTD1, FSTL3, CDKL2, RPUSD3, SAXO6, MIX23,
SLC16A9, INSL6, LDHA, TMED9, MTERF3, SNX6, RPS4X, DNER, WNT2B, COX4I1, ZC3H7B, SNPH, DCLRE1A, CRYBG3, GCKR, PPP1R15A, TMEM63A, ACY3, ABHD13, PKN2, H2BC9, OSBPL7, CCT5, SRRT, ARID3A,
FBXO39, UEVLD, ZFY, CDK5RAP2, TMEM50A, STAG3, DRC10, STARD5, NDUFS2, NFS1, LY6G6C, TBK1, ANKS1B, CIMIP2C, MAP3K15, PDLIM1, DPCD, OVOL3, UBE2F, PTGIR, MAFG, TBCE, SCHIP1, ARHGAP4, SFRP5,
COG8, DUSP10, CSAD, ARVCF, BOLL, CENPL, PKNOX1, CSNK1G1, NFE2L2, RELB, NHERF2, CUTC, HNRNPL, VSX1, HEATR4, CDCA3, FREM3, DYNC1I2, TRMT61B, CA1, TMEM86A, GATAD1, NOL4L, IFRD1, RPL26,
UPK2, MYL12B, HMGCR, DEFB1, FUT1, RPL41, GPX3, DNAH14, TXNL4B, SLC16A12, NAPA, RAB11FIP5, AURKB, PROCA1, TUBA3E, SLC45A1, PLXNB2, CPT2, CALCA, ETV4, NQO2, TBXT, ST6GAL1, SLC22A7, PRRG3,
TEX14, VPS9D1, ADAT2, KIF18A, RBIS, DUSP5, TUB, HOMER3, H2AC4, RHEBL1, CREBRF, TRA2A, PCGF2, PDCD1, ADCY2, ZNF665, ZBTB25, VHL, RPL7, ARMC1, ADAMTS3, MAPK7, S100A14, MID1IP1, ABCG4,
RUVBL2, ZFX, BACH2, SUSD6, SPECC1, RNASEH2A, GHRL, SUGP1, PPP1R35, BTBD3, DNPEP, HK3, RALGPS1, SATB2, RRN3, ARHGAP28, NBPF19, CCDC126, RPP25L, ANXA11, PTPRN2, RAB3D, STX17, MIPOL1, UPF3A,
WDR74, KIAA0753, ALKBH5, LARP7, CCNDBP1, KDM6B, CIT, BIRC6, PHF23, PNPLA3, PLEKHG3, EEF1AKMT2, NFKBIZ, CCNYL1, CABLES2, SFRP1, KLK13, TMEM269, NT5DC4, NUDCD2, BACE2, DNAJC28, CYP2U1, SHISA9, TMEM177,
NDUFAF2, DNAJC14, RPS27A, RAB3GAP2, IFI6, MARK3, CENPS, EIF3G, MBOAT1, AAK1, PDP1, YKT6, PLCB4, DBNDD2, SLC6A19, DNAJC18, UBE3C, PSMA1, TUT1, RFC2, SLC71A1, DYNC1I1, ASCC2, HFM1, PLA2G4C,
IDNK, PAK1IP1, HELQ, ALKBH6, SLC25A24, RBPMS, FMR1, ZNF563, METTL5, HDGF, NCMAP, ESYT1, MINDY1, GALNT13, LHX3, ADIRF, TRIM67, DNAAF2, RCN2, IL4I1, FPGT, KANK4, SRSF4, PLA2G4F, EXOSC10,
PDGFRB, PRRG4, LMO1, NADK2, TUT7, TTI2, ZNF532, SNX15, BEND4, C6orf52, SLC48A1, CASD1, BCLAF1, ATAD2, APBA1, FOXN4, NMU, KCND2, CLDN24, GLA, EML4, GCNT2, PRR5L, UBE2Q2, MYL12A,
AIMP2, PDZD2, FCGRT, CLCN2, BEX2, LTF, ZDHHC14, FBXO31, DDIT4, TIFA, PLA2G15, BCKDK, TNKS, USP30, FOXK2, BUD23, SLC22A4, ZNF75D, BCAP29, PAPLN, MBD5, RBFOX2, CD276, GNL1, MICB,
TRMT11, SLC39A10, MRPS18C, SRSF3, VMA22, TTC21A, C9orf72, RAB3A, AP4S1, SYT2, ANKRD13C-DT, PDSS1, ATAT1, GAMT, ZBTB9, CALHM6, PCED1B, CCDC188, GNA13, PIP4P1, TFAP2C, ZCCHC13, GSPT1, DTYMK, CHN2,
TGIF2-RAB5IF, RPS16, PPP1R14C, H4C7, ABCC4, ERAP1, ATP11A, ANTXRL, TYK2, NPM2, WRN, STC2, BNIP2, NSD2, TMEM216, KCNE5, DPEP2, FZD10, COPRS, POC1A, AP1M1, BAG2, JOSD2, TCAF2C, INIP,
TMEM190, CSAG1, PHC3, SMIM8, TGFBR2, LDB1, PDK1, DLL3, SYN1, TP53TG5, UNC13B, SAMM50, H2BC5, ZNF7, RASA1, ARPC4-TTLL3, NIPAL4, KIAA0930, ZSCAN25, ORMDL2, NUP93, EPG5, ZNF597, NUF2, FBF1,
TEP1, ZNF254, EPOP, EMP2, MAN1C1, ANKS6, RP9, FBLN1, NEK4, GATD1, ZNF543, NEMF, EPSTI1, ZNF138, FBXL19, GCFC2, H2BC13, PUS7L, IGLC1, WDR44, CXorf65, HAND2, NEK2, ZNF311, GMIP,
KMT5C, LUZP2, TCF15, GALT, SYNM, SIAE, PBX1, IFIH1, NBPF15, ICAM3, SVOP, KIF5A, FOS, PTPRR, AP3S1, PIEZO2, FAF2, KRTAP5-5, CCDC38, ZNF140, SUN2, TNRC6C, TAP1, IGLC7, RXRB,
FOXP4, CFAP45, APOE, RIC1, GNAT1, F2R, DOLK, SPOCD1, STAU2, B3GNT8, TRIM5, DCSTAMP, GGACT, ZNF587, PHB2, ZNF557, ZNF276, SRP54, PMEPA1, IGFBPL1, THEM4, SON, CADM2, WIF1, TAF15,
CLSTN3, TMEM69, TMEM14B, TMEM170B, CHRDL2, AFAP1L2, PNMT, ZNF394, WDR3, IGFBP3, LTV1, TEX261, CLUL1, TXNDC9, FASTKD5, GJC3, FAM90A1, NPLOC4, UBE2L3, SUMF1, EFNA4, RASD2, EXOSC7, DUSP16, USP18,
YPEL2, CRIP1, PI4K2B, ITPKB, BYSL, ABCB10, ARL4A, LTAP1, RANBP17, PGAM5, THOC5, SCOC, ITGB5, MAST3, HMGN4, CSE1L, SNAP29, METTL25, CACNA1H, DORIP1, DHX9, ZNF564, EPB41L4B, ADAM23, GEM,
FAM229A, ZNF548, SLC4A10, LPIN2, WASHC4, TBX18, KPNA1, MIF, AMOTL1, DMTF1, ATP6V1E1, SLC24A3, APC, HYKK, ESRRG, CEP170, PPP2R5A, ZNF594, PXYLP1, RSPO3, CALU, P2RY2, HAND1, BRK1, POLN,
KICS2, CHI3L2, MXD4, MCUR1, C5orf15, NGB, NUDT21, CUL9, ZNF226, KDELR1, MMP16, SYTL4, FZD3, RFXAP, EDN2, SAXO2, CYB5R2, SCN3B, KCTD3, COPB1, POU3F3, TANK, RPGRIP1, SACK1B, APEX2,
DCTPP1, PDE12, TPRN, FBXO17, CMTM7, RBM46, AOC1, ARHGEF16, AXDND1, GAS1, KLF11, PSMD12, NOAZFP, ADM, CHCHD6, NANS, BRD8, FGFRL1, SNX14, PCBP2, CGN, CFAP92, RIPK1, WDR20, ADAMTS1,
SLC18A2, SMIM10L2A, DCLK1, ARID5A, TMEM39B, ZKSCAN1, ZNF550, VAT1L, KRTCAP2, TMEM221, JUNB, TEKT1, SPEF2, RPL5, OLFM2, SPAG4, PET100, USHBP1, KIF18B, AFG2A, IFFO2, REELD1, DPP10, ZNF273, MICALL1,
ARHGEF12, OCRL, JUN, CD300LB, TMCC1, PAIP2, ROMO1, CALR3, MSRB3, ANK2, NUSAP1, DELE1, LIN37, NUMB, SERPINH1, TMEM37, CYSRT1, CRYZL1, HSPB6, RGS10, YBX3, NABP2, FBRSL1, ITGAM, ATP11C,
ZNF862, KCNK15, MPV17L, ELOVL6, CLTRN, RNF113A, GEN1, SERTAD2, PCDHGA5, PLEKHO2, DDX28, MTUS1, RASGRP1, UBA7, PRR18, NGDN, EIF3H, GLIPR1L1, HDGFL3, LY6E, SELENBP1, AP2A2, BORCS7, KCTD16, GTPBP6,
CNNM3, DNALI1, HP1BP3, YOD1, SYNJ2BP, ZP3, AGBL3, HDHD3, CAPZB, PDCD5, GPD2, SEPSECS, MATN2, CLEC11A, TRPC4, CD93, GABRE, KCNS2, TMEM114, SYT5, TRAPPC12, DNAJC7, SRR, ATP7A, WNT5A,
MACROD1, IRX4, JMJD1C, TSN, CEMIP2, SMYD2, PIGP, ZNF709, INTS11, RPIA, ABCC5, SERPINE2, MDM2, FGF3, ENOX1, SERPINB9, PCSK4, ARMC3, SRRM1, CLUH, GPAA1, SPCS3, ZNF410, ATG16L1, SLC19A2,
SELENOI, AKIP1, RBAK-RBAKDN, IFI44L, P2RX6, SPOCK2, MLXIPL, BSND, SIDT2, LTBP4, RPL9, CLDN12, RAB20, YIF1B, SNRPE, ECHDC1, TSLP, SLC35A3, ACER2, CHAF1A, ABT1, RPS2, DCUN1D3, PHPT1, MAP3K8,
PIGG, TSC1, SLX4IP, EEF1A2, MEST, FRAS1, SMOX, CALM2, SLC43A3, CXCR6, STEEP1, ZSCAN23, PDE3B, SPATA31E1, AKAP8L, SERAC1, NEK5, CCNL1, DDN, DLGAP2, TMEM121B, SAMD11, GNAS, MESP1, NPR1,
BTN1A1, MRPL40, ACTR3, BAP1, SIL1, ARRDC2, BARX2, ZNF569, YY1AP1, SP6, NAA60, PMVK, RAD51, SENP6, ACTR1A, DTWD2, TTC9C, C11orf87, SPDL1, NUDT2, NTF3, GOLGA3, TUNAR, SFXN2, LIPT1,
CCDC110, SULT1C2, TMSB4Y, C8orf76, FZD6, RIOK2, DDX53, MUC2, PCNX4, CEP70, ZNF224, ELOVL5, C6orf120, IZUMO1, SSC4D, GLRB, SKIL, CWC15, SORBS1, CLTCL1, LYRM9, ERCC1, HDGFL2, ATR, NPAS3,
GAS2L3, ZNF772, ROBO2, SYCP2, SEC14L1, ZFAND1, SLC22A5, ASPM, SCRT2, GNG8, SKP1, ZNF749, NDUFS8, TIMM9, KCNK1, BMPR1B, CHD6, STRADA, TRADD, ZNF695, COG2, ZNF30, TMEM232, DIDO1, PSPC1,
PTGS1, NIP7, SCD5, LAMA2, ALG6, PLCB3, SOCS4, ANKRD26, PHF6, NRTN, TMED8, MEIG1, WDR12, RASSF2, SLC11A2, IRX1, AHCYL2, TRIM50, IMPDH1, CTNNAL1, CLIC1, LATS1, OSGIN1, EID1, CHMP1B,
FZD7, KDM3B, VWDE, CPTP, RBM45, C6orf132, SPRYD7, MZT2B, CLDN14, MYD88, CEP89, UBE4A, TBCCD1, SMC1A, PIK3CB, ACAP2, ZNF678, ACIN1, LRRC38, CABP1, DMAC2, MYO15B, IGDCC4, ZNF69, IRX3,
NKD2, ZMAT2, SMARCC2, THBS3, PDE2A, CIDEB, E2F1, THUMPD3, FLII, MYOM2, SSTR5, MROH1, FST, CENPB, MYL5, AIM2, SH2D6, RALGAPA1, EDA2R, MBD2, TNNT3, EXOSC8, PRDX5, ZEB1, STAM,
JPH1, MICAL3, SHISA2, ATL2, BICD2, CARD8, KIF17, DOP1B, XPO7, TRAPPC4, GLUD2, MRPL43, ZCCHC2, B4GALT3, CTBP1, RIMS4, RBM12B, GNB1L, PTCD1, URGCP-MRPS24, PPIL1, USP51, CHRND, REV1, SHMT1,
OTUD5, MPDZ, RAB23, HAUS3, FNTA, DCTN3, MAP3K20, MIEF2, CAMK2G, PDXP, IPO4, SDS, CP, ANKMY2, ANAPC4, POU5F2, CDADC1, SEC24C, ARHGAP12, SLITRK4, NKIRAS2, RNF125, TBC1D22B, ANKRD52, KCNJ4,
ELL, OLA1, MINDY3, ADO, PGBD3, GRK2, PIK3R4, ZDHHC12, MC1R, GPRC5B, EIF3J, NUFIP2, BBC3, PUF60, C21orf91, KCNA6, TRAF3IP2, CSTF3, LIMK1, PLLP, SCMH1, PCYOX1L, VSTM5, SGCE, UBN1,
JCAD, ZNF234, RNF24, SKA1, POLA2, CTBS, RMND5A, EFHD2, TCFL5, NELL2, BRCC3, FAU, MSLN, CDK18, PSMA8, DCBLD1, PRPS2, GSPT2, RANBP10, RORA, RAB3IP, SCYL2, SFXN5, NUB1, FBXO48,
ASGR1, LNP1, ADISSP, TBC1D31, EEF1AKMT1, LGALS3, TMED5, AFF2, BTN3A1, NRARP, STX16-NPEPL1, COMT, RHBDD3, AUNIP, MARVELD3, NUBPL, FOXQ1, EHBP1, ZGPAT, SFMBT1, LINC02693, MYO16, DNAJB1, SEC11C, DDI2,
MAP1LC3B, SURF1, OVOL2, CCDC160, TOM1L1, GLE1, THRB, OSR1, FCHSD2, CCDC146, LSM10, FBXW9, SNRNP35, PDLIM2, RIPK4, NCAPD3, KLHDC2, PANK2, GLUL, LRMDA, PER3, SMU1, MOSMO, EFR3B, UQCRC1,
RHBDD1, MAPK15, HDAC11, SCGN, TMEM126B, HRC, ILKAP, RRP12, CYP4F3, CD9, SCO1, DPY30, KLHL36, SPTLC1, EDN1, EXOSC4, TENT5C, MBNL2, CEMIP, EML6, UFC1, SLC35E2A, KLHL6, IGFBP4, ATAD1,
TPI1, NAIF1, CFAP57, SORL1, TMEM185A, LETM2, RPAP2, OR3A2, CEND1, IFT56, SRP72, ZDHHC20, FBXO33, PRAME, PTPRB, E2F6, CCT8, PACSIN2, DDX59, PTCD2, ABLIM3, HPGD, RGS8, GRHPR, CHKA,
NBPF12, DPH1, ATIC, NXPH1, FGF11, CXorf38, NEIL2, SLC5A7, EVI5L, PRADC1, MTHFS, PICK1, HSPB1, BBS4, LAMP1, ERH, GMCL1, TMEM234, DCAF6, PRPS1, SBNO1, ATG5, SFTPA2, TAFAZZIN, HJURP,
CUL2, EZH1, EHHADH, ZNF70, CXCL2, PCYT1A, CMYA5, CRHR2, MAP3K9, ANO4, PSMC2, WDHD1, C2orf76, CLPTM1, CLNS1A, OSBPL2, SUCLA2, ENKUR, SLC2A1, DNA2, CLASP1, SRSF5, GALNT1, ACACA, MAMSTR,
CTSA, PUS1, FSCN1, ACER3, ZNF765, FKBPL, RNF32, USP5, CABCOCO1, TRPA1, TVP23A, SLC35A2, BRI3BP, INTS4, LONRF3, HOXB3, TIMM23B, ARHGEF6, RAPGEF4, RPAIN, PSMD9, PABPC1, FAM43B, SLC1A5, NOP58,
IL18, OSBPL10, TMEM63B, DEPDC1B, EIF3L, CCDC71, FAM185A, DENND1A, EFCAB5, BAZ1A, MTHFR, IQUB, LDHAL6B, SNIP1, FLNB, BCDIN3D, ZNF100, CLBA1, INO80E, FXYD4, MTDH, MARCHF6, FOXM1, ZNF688, KCNG1,
PPP3CA, VANGL1, USP54, REDIC1, DUSP6, EPHB1, ARL11, BAD, CNOT6L, CLIC4, HMGB3, RNF14, MBTPS2, FHOD1, POLR3C, COG3, NT5C1A, ZNF572, GAA, TENT5A, YIPF5, DPYSL5, PRMT5, YJEFN3, CDIPT,
E2F4, ISCU, MPRIP, BCL2L13, PNKD, MIB2, TAMM41, PROX1, RDH13, RACK1, PTGDS, ST6GAL2, FAM124B, ECD, TCL1B, KAT2A, ARHGEF2, SELPLG, S100A1, FRYL, NMI, IFT172, ZBTB6, RLIM, PKIB,
TIMM10B, WDR75, CFAP91, PLEKHH3, TAFA2, DLX3, FAM161B, ANAPC2, HSPBAP1, BBX, GPD1, GABPB2, FOXA2, PPFIBP1, HCN4, VDAC1, RUNDC3A, DHCR7, PPP1R3F, SNX8, HIBADH, TMX3, GPCPD1, SSNA1, CDC42BPB,
EIF3D, ADGRG7, TFG, PIGT, CNOT12, SORBS3, EPC2, TNFRSF13C, ELOVL7, CHSY3, MARCHF7, ETFA, BMPR1A, TNFRSF9, LCA5, TRMU, NANOS3, UROD, PROSER2, SPRY4, THAP12, ARF3, SETD1A, GABBR2, CATSPERG,
EME2, RABAC1, USP4, PGAP3, BAG6, CSPG5, CASP3, RAE1, CSF2RA, PDGFD, ANAPC7, ZNF225, NIPSNAP2, PAN2, SLC29A1, UBE2E2, TUT4, ATP6AP2, LMNB1, MAPK1IP1L, DNAJB11, NOP56, POLR1H, MIA2, FAN1,
SMARCA4, ZNF321P, GLDC, FMOD, FEZF1, C16orf46, ISG20L2, CEACAM8, PLAA, NIPAL2, SCAF4, CAB39, FOXL3, CCNB2, NAB1, SYT15, POLR2J, SLC26A5, EAF1, RWDD3, TRAPPC6B, SKOR1, ANKRD20A4P, ZNF142, CENPM,
SHMT2, SEC24B, SREBF1, UBE2V1, MDH1B, FBXL17, FBXL7, PLEKHA4, MSMP, GSTM2, NDUFV1, PAF1, GDF1, PYGO1, SDHB, MTF1, FAM76B, AMHR2, RILPL2, CEP72, TMC8, TBPL1, PALS2, SPATA2L, USP19,
ZNF473, GNG5, VEZF1, NNT, ZFAND6, ZMPSTE24, SCLY, TDRD1, CCR4, TSLIG2, CFDP1, CIPC, IFRD2, HDAC2, PRRT1, ANKRD62, SBNO2, SELENOF, PHGDH, SLC38A6, KNCN, NDE1, ZNF439, NLRX1, LBX2,
AARS2, SLC25A39, MAT2B, UNCX, TYW5, HVCN1, LETMD1, FAHD2B, CYB561, ZFP36L1, SUGP2, TRAPPC13, FTO, RBM48, SCGB1A1, ELOC, COLEC11, CDC14A, RBL2, ARMCX2, NME3, ROBO3, ZNF365, TMCO1, MGST3,
NMRAL1, CSRNP1, CNTROB, CPOX, UBE2W, DNAJC10, GRIA4, FAM20A, TACC2, ACO1, MVK, ATF7-NPFF, SNX27, FAM156A, ZNF619, THSD8, RAB4B, AUH, ZNF331, FAM3B, SLC23A1, TRAPPC2B, POM121C, OLIG1, ACAD9,
NR2C1, ZNF92, PLAGL1, ZNF81, CRYM, LRRC8D, MSC, PKDREJ, GALNT5, MRPL14, NIPA2, ABCA1, CDK9, LRP2, AREL1, MRGPRF, FOCAD, ZNF17, UNC45A, SLC40A1, GJA3, ZNF146, NSD3, NATD1, IFI27L1,
FANCC, STK25, MYADM, CLK4, COMMD6, DYNLT2, FRMPD1, SAG, APOM, CETN2, TPD52L3, CPNE3, PSTK, MRPL37, CDK4, PRDM10, SMG9, PDK4, RPS15, ACOXL, SIPA1, C10orf71, CCDC175, SMIM15, CEP126,
BTD, RSRP1, MED8, RPL8, PARD3, VASN, ZNF791, ADORA1, DEPDC7, SARS1, CCDC60, RNF217, ACBD3, TWIST1, GAPDH, GMPR2, SPAAR, AKR1B1, VCL, TARS2, MACROH2A1, DCLK2, SLU7, ZNF888, DTX3L,
PSME3IP1, DERL2, PIGF, ZNF706, OSER1, VARS1, POU4F2, HAPSTR1, PRIM1, SAP130, ZNF438, SMTN, AMIGO3, RRM2B, CGRRF1, RSAD2, CEBPZ, GALK1, POLR1G, HECTD4, CFAP298-TCP10L, LMLN, ANKLE1, GPS2, COX20,
CHMP2B, WDR25, OSTF1, LOXL3, EPHB6, EEPD1, BMP6, CPSF7, THUMPD2, SEPTIN8, HEXIM1, HOOK2, EIF2S2, GLT1D1, EFHC1, CCNI, USP10, HSPA12A, BID, RNASEL, HLA-DPA1, RPS5, NRN1L, JADE2, SMNDC1,
SEPTIN10, CALN1, ZFTRAF1, CUL4A, ARFGEF3, GANC, MEOX1, EIF4EBP3, IL1RAP, NAPG, PCGF5, MAN1A1, RERE, PDLIM5, PITHD1, PATL1, BTF3, ANKMY1, PIK3CD, RETSAT, SYNE1, SPEN, NLRP1, TM7SF3, ZNF618,
TMEM165, TLCD2, C19orf44, SLC25A40, ACLY, ITM2C, STYX, ZNF681, IRX2-DT, LRRC8A, GPR162, GSTM3, ANG, QNG1, UBE2K, UBASH3B, DUSP4, CCNE2, ZNF585A, S1PR5, POU2F1, UTP20, DMXL2, PODXL, H6PD,
SETMAR, TMEM191C, SLITRK5, C19orf73, PLSCR2, DES, AREG, RHBDD2, GPC1, VARS2, CCDC120, EGLN2, EHD4, C1orf87, KHDC1, FADS1, PEX16, RCOR3, CNTLN, ATF7, SFTPD, PDXDC1, NEK10, SEL1L, ACACB,
OTP, SRGAP2, BRIX1, ADSS1, SHC4, HUNK, GINS3, WNT11, GSTP1, COPE, TSPAN4, CAMKK1, HMGN3, HRAS, TNFRSF11B, LBR, EPS8, DNAL1, RPL22L1, SLC25A35, DOP1A, CD1D, GXYLT1, RBPJ, CDK11A,
HRK, SMARCB1, RBL1, SPAG16, STAC, ZNF467, PFKM, EXT1, ST6GALNAC3, ZNF107, CMBL, LCMT1, SAV1, PLA2G6, GRIA1, LAMB2, LIN7C, SNX9, NPFFR1, INCA1, OXLD1, FANCI, RNASEH1, VCPKMT, AKT3,
INTS6, SMAD3, USP33, CAPN14, RMC1, HTRA1, ZNF101, MIS18BP1, VWA7, ASS1, ADCY6, ZWILCH, PMM2, CYP2D6, VMA12, OXGR1, UNC50, SLC66A2, CCSER2, HOXD11, HIPK3, SLX4, IGFLR1, PIK3AP1, DOHH,
MISP3, USB1, UBE2D4, PRR11, LIN28B, SERHL2, HELLS, MTPN, KCNH5, MCM3AP, RSPH14, ACTN1, TUBE1, SLC16A6, YTHDF3, VMA21, ZNF322, GAP43, TNIP2, CTTN, NEK6, KCNN4, BLTP3A, WLS, OPLAH,
DYNLT1, CAMK2N2, TMEM127, APOL3, TEDC1, MRPS16, THOC2, TTLL3, HSF5, SMC1B, ELAPOR1, ADNP2, RPL23, CRACDL, STMND1, TDRP, SPHKAP, C19orf53, MAP2, GRIN2D, PKD1, ELAPOR2, CLVS1, EIF4G1, XPO6,
HPRT1, PKM, ZNF91, CHST13, GABRA6, ASB6, PTCD3, EMC6, SLC29A2, TAF2, PCDHGA4, SHISA6, TMEM117, STIM1, COL4A4, APTX, LIG3, SULF1, ZNFX1, PLEKHA2, CCDC85C, WDR55, ROCK1, NFATC3, NLRP14,
CTHRC1, CDC50B, LHFPL1, ATP6V1C2, ZNF12, GGA1, PPP1R12B, KLHL18, XPO4, S100A13, RALGDS, NUDT12, PAPSS1, TFDP2, ZNF80, PYURF, KDM5A, ALG9, GPSM1, SLF2, MLNR, OPN3, VEGFC, NOP53, PPA2,
EREG, EFR3A, CLOCK, FERMT2, COXFA4L3, CFAP52, QTMAN, GPR63, TMEM91, ADAMTS18, TOMM34, CERKL, TTC19, TCERG1, PGGT1B, TLX2, EPN1, CCDC159, MFSD6L, OLIG3, SIRT3, CDH13, ZNF843, GUSB, RGS7BP,
HACD2, TSNAX-DISC1, TRIM2, P3H1, SEPTIN4, UBE2F-SCLY, OXA1L, SDHAF2, TMEM108, ENTPD2, KCNH4, DLC1, PHACTR4, NAA11, CFAP410, MAP3K2, RUNX3, TMEM120B, SERINC5, KRABD3, TSHZ1, PTPN22, ST7, USP11, CAMSAP2,
CKLF, L2HGDH, RNF38, PCLAF, PRDX3, WDR46, FAXC, RASSF6, RPL19, KMT2A, ARL10, FGFR4, BRD2, KREMEN2, ARFIP1, FAHD2A, ZNF461, KAZN, NUDCD1, GCA, LRP1, UCP2, NCBP3, OTUD6B, LSM2,
HPSE2, SPPL2B, SSH3, TRMT112, LRGUK, C18orf54, PON3, RPL13A, CPD, SNRPB2, ZFP28, TRAJ5, COX6A1
